Organism: Homo sapiens
Source: ChEA3 tissue library, adipose
Content: genes co-expressed with the factor in samples of this tissue

Co-expressed genes (300):
PRRC2C, TNRC6B, BRD10, GATAD2B, KANSL1, KAT6A, MBD5, CNTLN, S100PBP, KMT2E, ATXN7, POU2F1, KMT2A, ZNF562, ABI2, NFIB, NIPBL, CCDC171, KLF7, FBXL2, CSPP1, TET2, BOD1L1, TNRC6C, PTPN14,
SMAD2, RP11-124L9.2, MACF1, AFG2A, BAZ2B, FBXL20, AAK1, TUT4, SDCCAG8, CFAP251, CLIP1, PLEKHA5, ANKRD17, ZNF891, AP4S1, PCDH9, XRCC2, AGO1, SETD5, ASB3, LCLAT1, AKAP9, MMS22L, KLRD1, NF1,
CDC42BPA, ARIH1, LPP, CDKL5, CTCFL, RSF1, FOXK1, SMG1, RPS6KA5, HIVEP1, CFAP69, HUWE1, SLFN12L, ATRX, UBN2, ANKRD36B, NFIA, KMT2C, EMSY, MDM4, RUNX1T1, PIK3C3, AGO3, ARHGEF12, SCLT1,
RDH16, IRAK1BP1, ZNF746, PCM1, CREBBP, DST, NIN, ATXN2, ZNF462, TEX9, PATJ, SLC4A5, CNOT4, CEP43, EFHC1, EP300, VPS13B, ZNF207, PAPOLG, HLA-DQA1, ATP6V0A2, ARID1A, MPV17L, TJP1, ZNF791,
MTRFR, MAML2, SFT2D2, ZC3H14, ZNF407, DPYSL2, ZNF292, SHPRH, SSBP2, ALMS1, ZNF264, LCOR, CACNB4, FBXO15, TMPRSS4, C4BPB, YLPM1, KCNC4, PHIP, INO80C, CTDSPL2, BDP1, SPECC1, CCDC144A, HOOK3,
CHP2, CCDC30, NOPCHAP1, TTC7B, TSC22D2, AC008072.1, NPAT, PHF3, USP8, REL, CBX5, PATE4, ELK4, NCOR1, HTN1, ELF2, TPH2, ATXN1, PLEKHA3, BPTF, OPRM1, SCAPER, ZNF347, CHD6, CCDC169,
RREB1, DGKH, CYP3A5, POTEC, ARID1B, GLB1L3, ZNF814, ALG11, HUNK, SPDYE16, ACSM2A, METTL21A, AKR1B15, TCAF2, BMPR2, ERC1, CCDC122, MYO9A, TTC34, ZBTB25, KYNU, NRDE2, TFPI, GSTO2, KCNJ6,
MYLK3, PHC3, TBC1D32, PDZD8, FCRL5, GADL1, LIPG, SBNO1, ZNF585B, PEAK1, KLC1, RP1-76C18.1, NHSL2, RP11-536C10.3, MED13, RP11-386I23.1, SRGAP1, ZFHX4, ODF2L, ERVW-1, ZNF800, PDE6A, EPPIN, DIP2C-AS1, ZBTB8A,
KAT6B, RP11-274B21.1, LRRC74B, ADAM32, ANKLE1, DNAH7, FAM193A, PHF21A, BRWD3, MAGI2, NFX1, LRRC49, RIN2, RP11-484L7.2, EPC1, ANKRD12, ANKRD20A19P, NFAT5, SHISA9, TPR, ZNF471, CHST12, DDX6, ZNF674, BTBD7,
INTU, DDX50P1, CPLANE1, LHFPL5, CYB5R4, ZFPM2, LINC02898, RAB21, MLANA, CLASP1, DDHD1, PTCH1, MTCL2, KIR3DX1, BLTP1, NBPF9, CHD9, LYST, BRD4, KCNV1, RAB22A, CYP20A1, KDM5A, PXYLP1, SP100,
USP9X, CDK12, NCKAP5, RPAP2, RNF152, HTR1DP1, QSER1, PCDHGA6, ASH1L, TRIP11, TSPAN19, ZNF670-ZNF695, USP34, TRIM33, MAK, ATP5MGL, HECTD4, CDK13, HNRNPRP1, ZNF568, SERPINA10, ATP10B, SPATA6L, HELB, FOXP2,
RP11-646I6.3, CNOT2, RABGAP1L, UTRN, SLC30A4, SPINK9, RIF1, TULP4, EXOSC6, WDFY2, RICTOR, SLC1A6, GALR1, RP11-455G16.1, UGT1A1, MAGI3, RP11-203I2.2, ZNF236, PGM5P2, CEACAM8, DENND2C, ADCY2, CEP83, EFCAB6, RUFY2

Transcription factor: FOXP1 (forkhead box P1)
